Megakaryocyte, Lung
Homo sapiens, CellMarker 2.0

Cell Ontology: CL:0000556
Papers: Identification of kidney injury released circulating osteopontin as causal agent of respiratory failure. Science advances 2022 (PMID 35213222)
Tissue: Lung
Condition: normal

Marker genes (1):
- PPBP (pro-platelet basic protein): experiment (PMID 35213222)
